GO term: autophagosome-lysosome fusion
Species: Bos taurus
Database: Gene Ontology annotations
Description: The process in which autophagosomes, double-membraned vesicles containing cytoplasmic material, fuse with a vacuole (yeast) or lysosome (e.g. mammals and insects). In the case of yeast, inner membrane-bounded structures (autophagic bodies) appear in the vacuole. Fusion provides an acidic environment and digestive function to the interior of the autophagosome.
Identifier: GO:0061909
Synonyms: autophagosome-vacuole fusion
Parent terms: is a vesicle fusion; part of macroautophagy
Aspect: biological process
Evidence codes: IBA biological aspect of ancestor; IEA electronic annotation; ISS sequence or structural similarity

Genes annotated directly (5):
- RUBCNL (rubicon like autophagy enhancer): involved in, ISS; IBA
- YKT6 (YKT6 v-SNARE homolog): involved in, IBA
- EPG5 (ectopic P-granules 5 autophagy tethering factor): involved in, IBA
- STX17 (syntaxin 17): involved in, ISS; IEA
- ARL8B (ADP ribosylation factor like GTPase 8B): involved in, IEA; ISS

Genes annotated directly: involved in, IEA (9):
- ATP13A2 (ATPase cation transporting 13A2)
- CLN3 (CLN3 lysosomal/endosomal transmembrane protein, battenin)
- PIP4K2A (phosphatidylinositol-5-phosphate 4-kinase type 2 alpha)
- PIP4K2B (phosphatidylinositol-5-phosphate 4-kinase type 2 beta)
- RAB2A (RAB2A, member RAS oncogene family)
- RAB39A (RAB39A, member RAS oncogene family)
- VPS16 (VPS16 core subunit of CORVET and HOPS complexes)
- VPS33A (VPS33A core subunit of CORVET and HOPS complexes)
- VPS41 (VPS41 subunit of HOPS complex)
